Structure: epithalamus ventricular layer
Species: Mus musculus
Database: Alliance of Genome Resources curated wild-type expression
Identifier: EMAPA:17535
Parent terms: is a diencephalon ventricular layer; part of epithalamus
Aspect: anatomical structure

Genes expressed here (5):
- Zfp24 (zinc finger protein 24): (TS20, RNA in situ) PMID:18096443
- Atp1b1 (ATPase, Na+/K+ transporting, beta 1 polypeptide): (TS23, RNA in situ) PMID:21267068
- Eif2b1 (eukaryotic translation initiation factor 2B, subunit alpha): (TS23, RNA in situ) PMID:21267068
- Flrt3 (fibronectin leucine rich transmembrane protein 3): (TS23, RNA in situ) PMID:21673655
- Tpbg (trophoblast glycoprotein): (TS23, RNA in situ) PMID:21267068
